KLF12 (KLF transcription factor 12)
Homo sapiens, ChEA3 tissue library, breast

Content: genes co-expressed with the factor in samples of this tissue

Co-expressed genes (300):
PTAR1, MAML2, MACF1, CEP170, ZNF644, SMCHD1, TBC1D4, BMP2K, PIKFYVE, ATF7IP, MDFIC, FNDC3A, NAB1, UTRN, ZNF518B, RAB8B, SLC5A3, ITGA4, ATM, MALT1, ZEB1, AKT3, LRP6, TCF12, PBRM1,
TUT4, CTTNBP2NL, DOCK4, LRRC8C, USP24, GLS, RAP2A, SPRED1, RASAL2, ZNF655, KLHL15, PIK3C3, JMJD1C, SEPTIN11, SH3GLB1, NR3C1, UHRF2, FAM135A, PLCL2, PKN2, QKI, CAMK2D, FSTL1, LAMC1, STK17B,
RBFOX2, HYCC1, DOCK7, STK17A, ARHGAP21, PRKD3, GOLIM4, FMNL2, YOD1, SGCB, APPL1, SMC5, SACS, BACH1, PDGFC, C21orf91, FNDC3B, FAT1, AHR, EPG5, ZDHHC2, CCDC50, KIRREL1, ACSL4, BLTP1,
MKLN1, TNKS, CCDC82, PIBF1, WDR48, DPYD, PKD2, CHM, SLFN12, ZBTB38, ADGRL2, TPP2, GLIS3, NR3C2, ATP11B, PAFAH1B1, RNF217, PTPN14, ENTPD4, FAT4, INO80D, SUGT1, STX2, KATNAL1, ZNF699,
SPRY2, PRKCA, EXTL2, CEP57, EHBP1, SGCE, TMX3, RESF1, ARSB, USP25, TRAPPC8, BRWD3, ANTXR2, RAB11FIP2, PRICKLE1, PTPRG, OSBPL8, ETS1, TMED5, SAMD8, CYLD, ITGB1, ABL2, ITGA1, RFX3,
MAP4K5, DPYSL2, CRYBG3, DOCK10, FBXO30, WDFY2, PLEKHA2, SPTBN1, NPAT, PNMA8A, GNAI1, CLIC4, CCSER2, APAF1, FKBP7, KCTD9, C1GALT1, CREB1, RBMS1, SLC71A1, TLR4, DOCK5, DIS3, ZNF189, LATS1,
SMARCAD1, RAPGEF2, GNG12, CDK6, RBM26, FRMD6, CDC42EP3, BIRC2, GPR180, WDR35, GPX8, NEK7, TGFBR2, MBNL2, OBI1, NECTIN3, FBN1, DZIP1, SSH2, ARHGAP42, EPB41L2, TEAD1, ZNF532, ERBIN, VPS13C,
DCBLD2, WDFY1, EML4, MANEA, CDH11, VPS13A, SGTB, TRAPPC11, ATP2B4, STK4, LMAN1, LYST, DNAJB4, HP1BP3, ZNF521, DAPK1, CEP85L, FBXL4, CALU, ADAMTS12, HERC4, PAG1, SOCS5, OTUD4, TICAM2,
TASOR, PHF3, RECQL, VIM, CRIM1, AGTPBP1, DESI2, ZKSCAN8, PALM2AKAP2, ZNF197, MORC3, OSBPL3, SERINC1, DOCK11, PLS3, ARK2N, PDE4D, PPP3CC, WDR7, ANKRD13C, MEF2A, SNRK, HIVEP1, RTTN, IQGAP1,
RASA2, MSANTD4, BICD1, BBX, PPFIBP1, FSD1L, NT5E, ATF2, CDK17, BIVM-ERCC5, WRN, ANKRD33B, SPART, CAPRIN2, LDHB, NIN, SOAT1, DOCK9, AKAP13, EXT1, EVI5, ZMYM4, ZNF512, USP34, CEP192,
VCAN, PCNX4, EVC, ETV1, ZFR, TWSG1, DST, RCAN3, CNTRL, LMO7, HEG1, ADAM10, CBLB, MOXD1, RGPD8, TRIO, MSN, KIDINS220, ZSCAN23, SP4, PPP2R3A, GNPDA2, EVI2A, CCDC88A, AMD1,
FERMT2, ITGAV, PJA2, MTMR10, DSE, UBA3, LY75, TP53BP2, MIER1, COL12A1, SEPTIN10, CSGALNACT2, GANC, GXYLT2, IL17RD, ETV5, PIGCP1, ZFX, NUP98, CYP2U1, CPLANE1, POLK, ZFP28, CNOT6L, SMAD4
